Set: GOBP_NEGATIVE_REGULATION_OF_B_CELL_DIFFERENTIATION
Species: Homo sapiens
Database: MSigDB 2026.2.Hs, GO biological process
Description: negative regulation of B cell differentiation
Exact source: GO:0045578

Members (5):
- CR1 (complement C3b/C4b receptor 1 (Knops blood group))
- ID2 (inhibitor of DNA binding 2)
- INHA (inhibin subunit alpha)
- INHBA (inhibin subunit beta A)
- SFRP1 (secreted frizzled related protein 1)
